PMC6161805 F5
Homo sapiens, Enrichr library PFOCR Pathways 2023

Study: PMC6161805
Set type: genes read from a pathway figure of a published paper
Resource: https://pfocr.wikipathways.org/

Genes (15):
ADGRG1, BCL6, BRAF, DICER1, IL17A, IL17B, LMNA, MAP2, MAP2K1, SLC38A1, SMAD2, SMAD3, SMAD6, TUSC2, VEGFA
